Relations of Homo sapiens RIPK4 in MSigDB transcription factor motif sets, through Pathway Commons

RIPK4 has its expression controlled by ATF2; ATP12A; BACH1; CREB1; CUX1; E4F1; FOXJ1; GABPA; GABPB2; HOXA4; JUN; LEF1; LMO2; PAX4; POU1F1; SP1; TCF3; TEF; VSX1; ZEB1.